Organism: Homo sapiens
Source: Orphanet rare diseases and associated genes

Associated genes (1):
- PSMB8 (proteasome 20S subunit beta 8): disease-causing germline mutation(s), PMID:21852578 PMID:21129723 PMID:21953331

Disease: Proteasome-associated autoinflammatory syndrome
A rare, autosomal recessive autoinflammatory disorder characterized by early-onset erythematous popular/nodular skin eruptions, recurrent fever, possible joint contractures, lipodystrophy, erythematous inflammatory skin changes, joint and muscle involvement (joint contractures, arthralgia, muscle weakness), and hepatosplenomegaly.
Identifier: ORPHA:324977
Parent terms: is a Genetic lipodystrophy; is a Genetic autoinflammatory syndrome with skin involvement; is a Type 1 interferonopathy; is a Autoinflammatory syndrome with skin involvement; is a Type 1 interferonopathy of childhood
